RFX3 (regulatory factor X3)
Homo sapiens, ChEA3 tissue library, breast

Content: genes co-expressed with the factor in samples of this tissue

Co-expressed genes (300):
MOB1B, FBXL4, PCMTD1, MIER1, SSX2IP, DENND4C, HACD4, BRWD3, RABGAP1L, TLK1, KIF2A, MBNL1, UBXN2B, GPR18, CEP162, JAK2, ARMC8, ATE1, XRN1, SP4, PKHD1L1, ATF2, ERV3-1, CRBN, PRTFDC1,
ZBTB14, MKLN1, CAMTA1, ETNK1, CNST, PLCL1, USF3, ZNF25, PCGF5, STX7, EPB41, TBPL1, UHRF2, EPS15, RO60, DENND4A, SWT1, ANKRD28, N4BP2L1, LRRC8B, TTC39B, ZDHHC21, PRKCB, GUCY1B1, CEP44,
MAPRE2, EFCAB13, LRRC8D, RP11-632K20.7, CCDC7, QTMAN, NPL, EFHC2, TBL1XR1, CNTLN, USP34, TRPC2, CREB1, ARMC3, VCPIP1, AL078584.1, LUC7L2, CMTM2, PPBP, PLEK, TSPAN33, INO80D, SAXO6, ZMYM4, SELP,
DNM3, RP11-142C4.5, PRIMPOL, C11orf21, TRAPPC3L, TREML1, H1-6, CD226, CFAP161, CCDC175, GLYATL1P1, SH3BGRL2, RBBP4, MPIG6B, LGALSL, RSU1, TM6SF1, KLHL24, NCBP2L, CCT6A3P, WHAMMP2, TBC1D15, TTC33, TLR5, RAB33A,
CD244, BIN2, ALOX12, FYB1, MLH3, PTAR1, MORC1, PIP4K2A, TSPAN2, GLYATL1P2, CKLF-CMTM1, GCSAML, CMTM5, AMN1, RP3-370M22.8, SNAP23, TNFSF4, RP11-578F21.9, RHOBTB1, SPX, NAT8B, SCLT1, PSIP1, GRAP2, ZC3H6,
CGGBP1, TMSB15A, RIT1, BANK1, NPAT, BMP2K, MMRN1, NIPSNAP3B, LY6G6F, FGFR1OP2, PF4V1, NPPA, CABP5, ZNF644, CCT6A2P, ZNF33A, PGRMC1, RRM2P3, GSTA6P, DAPP1, CLEC12A, SCGB1C1, F13A1, LIMS1, ZBTB34,
MBD5, BEND2, TRBV7-5, CXCR2P1, MTHFD2L, GATA1, GSAP, MAP4K5, P2RX1, PIP4P2, PTBP2, LY6G6D, IL7, ACCSL, RP11-1180F24.1, ABCC4, MTRNR2L7, FRMD3, PLAAT1, CLEC1B, EGF, SECISBP2, GNAZ, GNG11, ARB2A,
NXT2, PELI2, GP5, PPM1A, PRUNE1, RCHY1, MTMR10, TRBV5-4, RAB4A, XK, ARHGAP18, XXBAC-BPG32J3.20, RNF212B, RGS6, MPL, MEF2C, LSMEM1, NCOA4, ELOVL7, ACRBP, GP6, SUCNR1, TUBB1, C6orf62, SKAP2,
ZMYND12, ABI2, ZNF271P, PCNP, DAMA-236L13.19, LRRC37B, BTK, GP1BA, BBOF1, SCGB1C2, CTD-3214H19.16, RP5-1055C14.6, CPNE5, LYPLAL1, GAS2, PTP4A2P2, MSANTD3-TMEFF1, PF4, PPBPP2, SNCA, SNAPC3, PTCRA, MAX, PDE5A, HEMGN,
NAPB, LIPC, MEIS1, SCFD2, SLFN14, MPP1, GRB14, SETMAR, MCEMP1, GPBP1L1, HBQ1, GGTA1P, IRAG2, AC093616.4, TRBV28, NT5C3A, PGBD4P1, AQP10, ITGB3, GFI1B, NFE2, MOB1A, UTRN, ERLN, RAB27B,
SLC9A9, RIC1, ENKUR, MFAP3L, LYST, P2RY12, AC006116.27, GASK1A, TEC, RP11-719K4.7, ISCA1, TAL1, CAAP1, RIOK3, PLEKHA8P1, PRKG1, PTGS1, HTR2A, AGBL5, KIF28P, CA13, MYCT1, CASP2, NT5M, ZNF117,
CCSAP, ACTR3B, CDC42SE2, DDX18P1, KLRA1P, ASS1P1, TBXAS1, NLK, RGS18, FOXN2, CAVIN2, RAB37, MFSD2B, DCUN1D1, GP9, CEP192, GAB3, MCTP1, STMP1, SUSD1, PAN3, ATF7IP, E2F6P4, PRKAR2B, SLA2
